Relations of Homo sapiens TGM2 in curated interaction databases, through Pathway Commons

TGM2 interacts with A2M (BioGRID) [PMID 21988832]; ABCA1 (BioGRID) [PMID 21988832]; ACACA (BioGRID) [PMID 35831314]; ACADVL (HPRD) [PMID 16212417]; ACTB (HPRD) [PMID 9252372, 16212417]; ACTG1 (HPRD) [PMID 16212417]; ACTG2 (HPRD) [PMID 16212417]; ACTN4 (HPRD) [PMID 16212417]; ADAR (BioGRID) [PMID 21988832]; ADRM1 (BioGRID) [PMID 35831314]; AGR2 (BioGRID) [PMID 30575818]; AKAP13 (IntAct) [PMID 16301118]; ALB (HPRD) [PMID 16212417]; ALDOA (HPRD) [PMID 1353685]; ANKRD28 (BioGRID) [PMID 21988832]; ANP32B (HPRD) [PMID 16212417]; ANXA1 (HPRD) [PMID 1670773]; APC2 (HPRD) [PMID 16212417]; APP (BioGRID) [PMID 19542224, 21832049]; ARNT (BioGRID) [PMID 23085038]; ASXL1 (BioGRID) [PMID 32683582]; ATF4 (BioGRID) [PMID 21988832]; ATP5F1A (BioGRID) [PMID 30590033]; BLK (BioGRID) [PMID 33961781]; BNIP3 (BioGRID) [PMID 21988832].
TGM2 interacts with BORA (BioGRID) [PMID 33961781]; BRCA1 (BioGRID) [PMID 34591612]; BTF3 (BioGRID) [PMID 33644029]; C1QBP (HPRD) [PMID 16212417]; C3 (BioGRID) [PMID 21988832]; CAD (BioGRID) [PMID 35831314]; CALM1 (BioGRID) [PMID 14985437]; CALM2 (BioGRID) [PMID 14985437]; CALM3 (BioGRID) [PMID 14985437]; CAPN15 (BioGRID) [PMID 33961781]; CAPZA1 (HPRD) [PMID 16212417]; CAPZA2 (HPRD) [PMID 16212417]; CASP3 (HPRD) [PMID 10556977]; CAVIN1 (BioGRID) [PMID 35831314]; CBL (BioGRID) [PMID 23770238]; CCAR2 (BioGRID) [PMID 35831314]; CDC42BPA (IntAct/BioGRID) [PMID 26496610]; CDH1 (IntAct/BioGRID/HPRD) [PMID 16212417]; CDK11B (BioGRID) [PMID 26496610]; CERT1 (BioGRID) [PMID 21988832]; CFTR (IntAct/BioGRID) [PMID 26618866, 29924966]; CGAS (BioGRID) [PMID 30471916]; CKB (BioGRID) [PMID 22863883]; CLTC (BioGRID) [PMID 35831314]; CNDP2 (BioGRID) [PMID 22863883].
TGM2 interacts with COL11A1 (BioGRID) [PMID 19542224]; COL18A1 (BioGRID) [PMID 19542224]; COL1A1 (IntAct/BioGRID) [PMID 19542224, 26848503]; COL4A1 (BioGRID) [PMID 19542224]; COL5A1 (IntAct/BioGRID) [PMID 26496610]; COL5A2 (IntAct/BioGRID) [PMID 26496610]; COL6A1 (BioGRID) [PMID 19542224]; COLGALT1 (IntAct/BioGRID) [PMID 26496610]; CREB3 (HPRD) [PMID 12853457]; CSE1L (BioGRID) [PMID 22863883]; CSNK2A2 (BioGRID) [PMID 21988832]; CTNNA1 (HPRD) [PMID 16212417]; CTNNB1 (HPRD) [PMID 16212417]; CYC1 (BioGRID) [PMID 30590033]; DCAF15 (BioGRID) [PMID 33961781]; DDX11 (BioGRID) [PMID 33961781]; DENND4C (BioGRID) [PMID 33961781]; DHX38 (BioGRID) [PMID 35831314]; DISC1 (IntAct/BioGRID) [PMID 29961565]; DMWD (IntAct) [PMID 32814053]; DNM1L (IntAct) [PMID 32814053]; DNM2 (IntAct) [PMID 32814053]; DSTYK (BioGRID) [PMID 33961781]; DYRK1A (BioGRID) [PMID 30979931, 31024071]; ECHS1 (BioGRID) [PMID 22863883].
TGM2 interacts with ECM1 (BioGRID) [PMID 33961781]; EEF1D (IntAct) [PMID 32814053]; EIF2AK4 (BioGRID) [PMID 33961781]; EIF4G1 (BioGRID) [PMID 35831314]; EIF5A (HPRD) [PMID 9442029]; ENOPH1 (IntAct/BioGRID) [PMID 26496610]; FBXO6 (BioGRID) [PMID 22268729]; FMR1 (IntAct) [PMID 32814053]; FN1 (IntAct/DIP/BioGRID/HPRD) [PMID 11278623, 11829448, 19738201, 20080707, 21368175, 22442151 and 1 more]; FNTA (BioGRID) [PMID 21988832]; G6PD (BioGRID) [PMID 22863883]; GAPVD1 (BioGRID) [PMID 35831314]; GCGR (BioGRID) [PMID 21988832]; GJA1 (BioGRID) [PMID 35391932]; GNS (BioGRID) [PMID 35831314]; GOLGA3 (BioGRID) [PMID 35831314]; GOLGA4 (BioGRID) [PMID 35831314]; GRN (BioGRID) [PMID 21988832]; GSTP1 (BioGRID/HPRD) [PMID 9973324]; H2BC10 (HPRD) [PMID 9973324]; H2BC21 (HPRD) [PMID 9973324]; H2BC4 (HPRD) [PMID 9973324]; H2BC6 (HPRD) [PMID 9973324]; H2BC7 (HPRD) [PMID 9973324]; H2BC8 (HPRD) [PMID 9973324].
TGM2 interacts with H3-4 (BioGRID) [PMID 20665636]; HAT1 (BioGRID) [PMID 35831314]; HDLBP (BioGRID) [PMID 36244648]; HMGB1 (IntAct/BioGRID) [PMID 32867128]; HNRNPF (BioGRID) [PMID 21988832]; HNRNPUL1 (BioGRID) [PMID 21988832]; HP (BioGRID) [PMID 21988832]; HSP90AA1 (HPRD) [PMID 16212417]; HSPA1A (BioGRID/HPRD) [PMID 16212417, 21988832]; HSPA1B (BioGRID/HPRD) [PMID 16212417, 21988832]; HSPA5 (BioGRID/HPRD) [PMID 16212417, 30590033]; HSPA7 (BioGRID) [PMID 21988832]; HSPA8 (BioGRID) [PMID 21988832, 32687490]; HSPA9 (BioGRID/HPRD) [PMID 16212417, 30590033]; HSPB1 (IntAct) [PMID 32814053]; HSPD1 (HPRD) [PMID 16212417]; HSPH1 (BioGRID) [PMID 35831314]; HTT (BIND/IntAct/HPRD) [PMID 11442349, 32814053]; HULC (BioGRID) [PMID 32572027]; IPO5 (BioGRID) [PMID 35831314]; ITGA1 (HPRD) [PMID 10684262]; ITGA2B (HPRD) [PMID 10684262]; ITGA3 (BioGRID/HPRD) [PMID 10684262, 11278623]; ITGA5 (BioGRID/HPRD) [PMID 10684262, 33961781]; ITGAV (BioGRID) [PMID 19542224].
TGM2 interacts with ITGB1 (BioGRID/HPRD) [PMID 10684262, 11278623, 19542224, 35831314]; ITGB3 (HPRD) [PMID 10684262]; ITGB4 (BioGRID) [PMID 27780825]; KIF1B (IntAct) [PMID 32814053]; KPNA3 (HPRD) [PMID 10100610]; KPNA4 (BIND/BioGRID/HPRD) [PMID 10100610]; KRT1 (HPRD) [PMID 16212417]; KRT18 (HPRD) [PMID 16212417]; KRT19 (IntAct/DIP) [PMID 20080707]; KRT8 (HPRD) [PMID 16212417]; KRT9 (HPRD) [PMID 16212417]; LACRT (BioGRID) [PMID 23425695]; LAMA1 (BioGRID) [PMID 19542224]; LARP1 (BioGRID) [PMID 35831314]; LDHB (BioGRID) [PMID 22863883]; LMNA (HPRD) [PMID 16212417]; LOXL2 (BioGRID) [PMID 31409639]; LRBA (BioGRID) [PMID 35831314]; LRPPRC (BioGRID) [PMID 35831314]; LTBP1 (HPRD) [PMID 9060478]; MAP3K12 (HPRD) [PMID 10922377]; MAP3K7 (BioGRID) [PMID 33961781]; MAP4 (BioGRID) [PMID 35831314]; MCM2 (BioGRID) [PMID 25963833]; MCM5 (HPRD) [PMID 16212417].
TGM2 interacts with MCM8 (BioGRID) [PMID 33961781]; MKS1 (BioGRID) [PMID 33961781]; MMP14 (BioGRID) [PMID 11278623]; MVP (IntAct/BioGRID) [PMID 26496610]; MYC (BioGRID) [PMID 29467282]; MYH9 (BioGRID) [PMID 35831314]; NFKBIA (IntAct/BioGRID/HPRD) [PMID 16951195, 23185316]; NHERF1 (BioGRID) [PMID 22863883]; NIPSNAP2 (HPRD) [PMID 16212417]; NME1 (IntAct) [PMID 19619546]; NPEPPS (BioGRID) [PMID 22863883]; NR2C2 (BioGRID) [PMID 30463901]; NRBP1 (BioGRID) [PMID 35831314]; NRF1 (BioGRID) [PMID 35831314]; NUPR1 (BioGRID) [PMID 32780723]; PAFAH1B1 (BioGRID) [PMID 37689310]; PAK1 (IntAct/BioGRID) [PMID 21900206]; PAK2 (BioGRID) [PMID 22863883]; PELI2 (BioGRID) [PMID 34674267]; PGD (BioGRID) [PMID 22863883]; PIAS4 (BioGRID) [PMID 19625650]; PINK1 (BioGRID) [PMID 25557247]; PIPOX (HPRD) [PMID 16212417]; PKN2 (BioGRID) [PMID 33961781]; PLA2G2A (BioGRID) [PMID 23913269].
TGM2 interacts with PLCD1 (IntAct/BioGRID/HPRD) [PMID 9512491, 10518533, 16709602]; PLOD3 (IntAct/BioGRID) [PMID 26496610]; POLR1F (IntAct/BioGRID) [PMID 26496610]; POLR2E (HPRD) [PMID 16212417]; PPP2CB (BioGRID) [PMID 35831314]; PPP2R1A (BioGRID) [PMID 35831314]; PPP2R5D (BioGRID) [PMID 33961781]; PPP4R3B (BioGRID) [PMID 22863883]; PREX1 (BioGRID) [PMID 35831314]; PRKAR2A (BioGRID) [PMID 35831314]; PRKN (BioGRID) [PMID 35256949]; PRMT5 (BioGRID) [PMID 35831314]; PRPF19 (BioGRID) [PMID 35831314]; PRPS1 (IntAct) [PMID 32814053]; PSMB7 (BioGRID) [PMID 35831314]; PSMC1 (BioGRID) [PMID 35831314]; PSMC2 (BioGRID) [PMID 35831314]; PSMC5 (BioGRID) [PMID 35831314]; PSMD1 (BioGRID) [PMID 35831314]; PSMD11 (BioGRID) [PMID 35831314]; PSMD12 (BioGRID) [PMID 35831314]; PSMD13 (BioGRID) [PMID 35831314]; PSMD2 (BioGRID) [PMID 35831314]; PSMD3 (BioGRID) [PMID 35831314]; PSMD4 (BioGRID) [PMID 19931242].
TGM2 interacts with PSMD6 (BioGRID) [PMID 35831314]; PSMD7 (BioGRID) [PMID 35831314]; PTPN14 (IntAct) [PMID 14517264]; PURA (BioGRID) [PMID 35831314]; PXN (BIND/BioGRID) [PMID 15163412, 30120307]; RAB3GAP1 (BioGRID) [PMID 33961781]; RAF1 (BioGRID) [PMID 36244648]; RARS2 (IntAct) [PMID 32814053]; RB1 (BioGRID/HPRD) [PMID 9315663]; RBM25 (IntAct/BioGRID) [PMID 26496610]; RELA (IntAct/BioGRID/HPRD) [PMID 16951195, 23185316]; RFC4 (BioGRID) [PMID 35831314]; RHOA (HPRD) [PMID 11350930]; RIGI (BioGRID) [PMID 32513696]; RNH1 (BioGRID) [PMID 35831314]; RO60 (BioGRID) [PMID 35831314]; RPAP3 (BioGRID) [PMID 35831314]; RPS10 (BioGRID) [PMID 35831314]; RPS6KA3 (BioGRID) [PMID 22863883]; RPSA (HPRD) [PMID 16212417]; RYBP (IntAct) [PMID 32814053]; S100A7 (HPRD) [PMID 11258932]; SEC23A (HPRD) [PMID 16212417]; SEC61B (HPRD) [PMID 16212417]; SEPTIN6 (IntAct) [PMID 32814053].
TGM2 interacts with SERPINF2 (HPRD) [PMID 10963790]; SERTAD1 (BioGRID) [PMID 21988832]; SET (HPRD) [PMID 16212417]; SF3B4 (IntAct/BioGRID) [PMID 26496610]; SH3GLB2 (BioGRID) [PMID 35831314]; SIPA1L2 (BioGRID) [PMID 21988832]; SLC25A5 (BioGRID) [PMID 30590033]; SLC25A6 (BioGRID) [PMID 30590033]; SLC7A9 (BioGRID) [PMID 21988832]; SLK (BioGRID) [PMID 35831314]; SMAD2 (IntAct/BioGRID/HPRD) [PMID 15231748]; SMAD3 (IntAct/BioGRID/HPRD) [PMID 15231748]; SOX14 (IntAct) [PMID 32814053]; SPAG9 (BioGRID) [PMID 35831314]; SPARC (HPRD) [PMID 7730416]; SPRED1 (IntAct) [PMID 32814053]; SQSTM1 (BioGRID) [PMID 22322858, 27031960]; SRC (IntAct/DIP) [PMID 20080707]; SRGAP3 (IntAct/BioGRID) [PMID 26496610]; TAB2 (IntAct/BioGRID) [PMID 21988832]; TFG (HPRD) [PMID 16212417]; TGOLN2 (BioGRID) [PMID 35696571]; THBS1 (BioGRID) [PMID 19542224]; TIGD5 (BioGRID) [PMID 33961781]; TMEM126A (IntAct/BioGRID) [PMID 26496610].
TGM2 interacts with TMEM176A (BioGRID) [PMID 21988832]; TMSB4X (HPRD) [PMID 10611475]; TOMM70 (BioGRID) [PMID 30590033]; TOR1A (IntAct) [PMID 32814053]; TP53 (BioGRID) [PMID 27031960]; TPM3 (BioGRID) [PMID 35831314]; TRIM28 (HPRD) [PMID 16212417]; TRIM31 (BioGRID) [PMID 34650049]; TRIM67 (BioGRID) [PMID 36215168]; TSC1 (IntAct) [PMID 32814053]; TTR (IntAct) [PMID 32814053]; TUBB (HPRD) [PMID 9973324]; TXNDC5 (BioGRID) [PMID 22863883]; U2AF2 (BioGRID) [PMID 35831314]; UBB (BioGRID) [PMID 33961781]; UBC (IntAct) [PMID 19183553]; UBE2V1 (BioGRID) [PMID 22863883]; UBFD1 (BioGRID) [PMID 22863883]; UTP6 (IntAct) [PMID 32814053]; VHL (IntAct/BioGRID) [PMID 21625219]; VTA1 (BioGRID) [PMID 35831314]; WASL (BioGRID) [PMID 35831314]; WFS1 (IntAct) [PMID 32814053]; WNK1 (BioGRID) [PMID 33961781]; XRCC5 (HPRD) [PMID 16212417].
TGM2 interacts with YAP1 (BioGRID) [PMID 25796446]; YWHAG (BioGRID) [PMID 22863883, 35831314]; YWHAQ (BioGRID) [PMID 22863883, 35831314]; YWHAZ (BioGRID) [PMID 22863883]; ZFYVE19 (BioGRID) [PMID 22863883]; ZNF512B (IntAct/BioGRID) [PMID 15231748]; ZRANB1 (BioGRID) [PMID 35944360].
TGM2 is in a complex with CALM1 (CORUM) [PMID 14985437]; CALM2 (CORUM) [PMID 14985437]; CALM3 (CORUM) [PMID 14985437]; FN1 (CORUM) [PMID 10684262]; HTT (CORUM) [PMID 11442349, 14985437]; ITGA2B (CORUM) [PMID 10684262]; ITGA5 (CORUM) [PMID 10684262]; ITGB1 (CORUM) [PMID 10684262]; ITGB3 (CORUM) [PMID 10684262].